# cellular response to iron ion starvation

Organism: Pseudomonas aeruginosa PAO1
Source: Gene Ontology annotations
Aspect: biological process
Evidence codes: IBA biological aspect of ancestor; IDA direct assay

Any process that results in a change in state or activity of a cell (in terms of movement, secretion, enzyme production, gene expression, etc.) as a result of deprivation of iron ions.

Genes annotated directly (2):
- PA2033 (hypothetical protein): involved in, IBA
- fumC2 (fumarate hydratase): involved in, IDA PMID:9045798

Identifier: GO:0010106
Parent terms: is a cellular response to starvation; part of intracellular iron ion homeostasis
